Organism: Rattus norvegicus
Source: Wikipathways, Enrichment Map gene sets

Genes (18):
Hmgcs1, Soat1, Fdps, Mvd, Fdft1, Lpl, Hmgcr, Idi1, Apoc2, Msmo1, Mvk, Apoc1, Lss, Scarb1, Dhcr7, Rusc1, Srebf1, Apoe

Pathway: Cholesterol metabolism
Identifier: WP632
